P00042 Muscarinic acetylcholine receptor 1 and 3 signaling pathway
Mus musculus, miEAA, miRWalk Pathways mature

microRNAs (24):
mmu-miR-136-5p, mmu-miR-9-5p, mmu-miR-149-5p, mmu-miR-124-3p, mmu-miR-301b-3p, mmu-miR-7b-5p, mmu-miR-34b-5p, mmu-miR-451a, mmu-miR-143-3p, mmu-miR-26a-5p, mmu-miR-190a-5p, mmu-miR-15a-5p, mmu-miR-340-5p, mmu-miR-19b-3p, mmu-miR-17-5p, mmu-miR-181a-5p, mmu-miR-541-5p, mmu-miR-297a-5p, mmu-miR-24-3p, mmu-miR-145a-5p, mmu-miR-425-5p, mmu-miR-324-3p, mmu-miR-223-3p, mmu-miR-362-5p
